Organism: Homo sapiens
Source: miEAA, GO Annotations indirect mature

microRNAs (74):
hsa-miR-106a-5p hsa-miR-106b-5p hsa-miR-122-5p hsa-miR-1276 hsa-miR-130a-3p hsa-miR-144-3p hsa-miR-145-5p hsa-miR-146a-5p hsa-miR-15b-5p hsa-miR-17-5p hsa-miR-185-5p hsa-miR-186-3p hsa-miR-19b-3p hsa-miR-204-5p hsa-miR-20a-5p hsa-miR-20b-5p hsa-miR-21-5p hsa-miR-210-3p hsa-miR-211-5p hsa-miR-24-3p hsa-miR-2467-5p hsa-miR-26b-5p hsa-miR-29b-1-5p hsa-miR-29b-3p hsa-miR-302a-3p
hsa-miR-302b-3p hsa-miR-302c-3p hsa-miR-302d-3p hsa-miR-302e hsa-miR-31-5p hsa-miR-324-3p hsa-miR-335-5p hsa-miR-372-3p hsa-miR-373-3p hsa-miR-422a hsa-miR-4252 hsa-miR-4260 hsa-miR-4275 hsa-miR-4287 hsa-miR-4422 hsa-miR-450a-2-3p hsa-miR-4685-3p hsa-miR-4731-5p hsa-miR-5089-5p hsa-miR-512-3p hsa-miR-519d-3p hsa-miR-520a-3p hsa-miR-520b-3p hsa-miR-520c-3p hsa-miR-520d-3p
hsa-miR-520e-3p hsa-miR-520g-3p hsa-miR-520h hsa-miR-526b-3p hsa-miR-5572 hsa-miR-5586-3p hsa-miR-5589-5p hsa-miR-574-3p hsa-miR-574-5p hsa-miR-590-5p hsa-miR-619-5p hsa-miR-633 hsa-miR-6506-5p hsa-miR-663a hsa-miR-675-5p hsa-miR-6753-3p hsa-miR-6777-3p hsa-miR-6807-5p hsa-miR-6832-3p hsa-miR-6835-3p hsa-miR-6867-5p hsa-miR-7107-3p hsa-miR-744-5p hsa-miR-93-5p

microRNA set: regulatory T cell differentiation (GO:0045066)
